# transferase activity, transferring acyl groups other than amino-acyl groups

Organism: Homo sapiens
Source: Harmonizome dataset GO Molecular Function Annotations
Set type: molecular function
Association: gene-molecular function associations from curated gene annotations
Measurement: association by literature curation

Catalysis of the transfer of an acyl group, other than amino-acyl, from one compound (donor) to another (acceptor). (Gene Ontology, GO_0016747)

Genes (194):
KANSL2, KANSL3, CLOCK, TAF9, HGSNAT, GPAT4, GNPNAT1, SPTSSA, DGAT2, PAFAH1B2, OLAH, DLST, CHAT, ZDHHC12, TAF1, ZDHHC20, ACAA2, OSGEP, SPTSSB, NAT2, TADA3, ZDHHC21, ZDHHC1, GNPAT, NAA10,
GLYATL2, MOGAT3, ACSM4, AGPAT1, EP300, CERS6, EPC1, NCOA3, HAT1, ZDHHC9, TAF5L, DBT, NAGS, BAAT, ZDHHC8, SRCAP, ZDHHC17, TADA1, HADHB, SOAT2, LRAT, PNPLA3, NAT14, CERS2, CPT2,
MBOAT1, LPCAT1, ZDHHC19, SATL1, GPAT2, EDF1, ACAT1, ELOVL1, ZDHHC11, GPAM, TAF6L, NAT10, GPAT3, SOAT1, ELOVL2, ATAT1, AGPAT2, GLYATL1, ELP3, KANSL1, NAA60, YKT6, ZDHHC14, TLCD3B, DLAT,
KAT5, NCOA1, LPCAT3, NAT8, NAA16, CREBBP, NAA15, ZDHHC23, GLYAT, ESCO2, KAT8, ARRB1, MOGAT1, GTF3C4, NAT16, ING3, SPTLC3, ELOVL5, NMT1, LIPT2, ZDHHC7, NCOA2, TAF5, NAA11, ATF2,
OXSM, NAA50, CRAT, ZDHHC4, NAA80, SAT2, ELOVL6, WDR5, GLYATL3, TAFAZZIN, ZDHHC16, CERS5, MCRS1, AGPAT4, FASN, NAA20, ZDHHC11B, MBOAT4, OGA, KAT7, KAT6A, CERS3, HHAT, NAT9, ZDHHC24,
ACAA1, LPCAT4, KAT2B, ABHD5, AANAT, MOGAT2, BAZ1A, ELP4, MBOAT2, NMT2, TAF10, CPT1B, TAF1L, LPCAT2, SPTLC2, LCAT, DGAT2L6, CERS4, LCLAT1, NAT8B, AWAT2, AGPAT5, MBOAT7, CROT, ASPNAT,
SPTLC1, ZDHHC6, TADA2A, AWAT1, PAFAH1B3, PLA2G15, SAP130, SUPT7L, NAT1, KAT2A, CPT1A, ZDHHC18, MCAT, USP22, ZDHHC5, KAT6B, ACAT2, ZDHHC22, ZDHHC3, GCAT, CPT1C, OGT, ZDHHC15, ALAS1, CDYL,
NAA30, KAT14, PHF20, HADHA, NAA40, DGAT1, SCP2, CERS1, ZDHHC2, ZDHHC13, OSGEPL1, SAT1, SUPT3H, HCFC1, MED24, AGPAT3, BRCA2, SMARCE1, ALAS2

Link: http://amigo.geneontology.org/amigo/term/GO:0016747
